CAP1 (Homo sapiens): relations recorded in curated interaction databases

CAP1 interacts with ABI2 (BioGRID) [PMID 22863883]; ACTA1 (IntAct/BioGRID) [PMID 28514442, 33961781]; ACTA2 (IntAct/BioGRID) [PMID 28514442, 33961781]; ACTB (IntAct/BioGRID/HPRD) [PMID 8761950, 26496610, 28514442, 33961781, 34079125, 35271311 and 1 more]; ACTBL2 (IntAct/BioGRID) [PMID 22863883, 28514442, 33961781]; ACTC1 (BioGRID) [PMID 30890647]; ACTG1 (BioGRID/HPRD) [PMID 8761950, 11950878, 35271311]; AGR2 (BioGRID) [PMID 30575818]; AIMP1 (BioGRID) [PMID 35831314]; AIMP2 (BioGRID) [PMID 35831314]; AP2M1 (BioGRID) [PMID 35831314]; ARHGAP24 (BioGRID) [PMID 36168627]; ATF2 (IntAct/BioGRID) [PMID 22304920]; BAG1 (BioGRID) [PMID 34428256]; BAP1 (BioGRID) [PMID 35446349]; BARD1 (BioGRID) [PMID 22990118]; BCL7A (IntAct/BioGRID) [PMID 28514442, 33961781]; BCL7C (IntAct/BioGRID) [PMID 28514442, 33961781]; BIRC3 (BioGRID) [PMID 30948266]; BRCA1 (BioGRID) [PMID 26831064]; CAP2 (BIND/IntAct/BioGRID) [PMID 8761950, 28514442, 33961781]; CAPN1 (BioGRID) [PMID 35831314]; CAPZB (BioGRID) [PMID 35271311]; CCNF (BioGRID) [PMID 36114006]; CFL1 (IntAct/BioGRID/HPRD) [PMID 11950878, 26186194, 28514442, 33961781, 35831314].
CAP1 interacts with CFTR (IntAct/BioGRID) [PMID 26618866, 29924966, 35156780, 36012204]; CHMP4C (BioGRID) [PMID 31586073]; COPZ1 (BioGRID) [PMID 35831314]; CTSD (BioGRID) [PMID 35831314]; CUL2 (BioGRID) [PMID 35831314]; CUL3 (BioGRID) [PMID 35563538, 35831314]; DDX6 (BioGRID) [PMID 35831314]; DISC1 (IntAct) [PMID 31413325]; DLD (IntAct/BioGRID) [PMID 29128334]; DNAL4 (BioGRID) [PMID 33961781]; DPH2 (BioGRID) [PMID 26344197]; DPYSL2 (BioGRID) [PMID 26344197, 35831314]; DSP (BioGRID) [PMID 35831314]; EEF1A1 (BioGRID) [PMID 35831314]; EEF2 (BioGRID) [PMID 35831314]; ENG (IntAct/BioGRID) [PMID 31540324]; EPRS1 (BioGRID) [PMID 35831314]; ERO1A (BioGRID) [PMID 35831314]; ESR2 (BioGRID) [PMID 29509190]; EZH2 (BioGRID) [PMID 36517590]; FASN (BioGRID) [PMID 22863883]; FKBP5 (BioGRID) [PMID 35831314]; FLNB (BioGRID) [PMID 35831314]; FMNL1 (BioGRID) [PMID 23182705]; FN1 (IntAct/BioGRID) [PMID 19738201].
CAP1 interacts with FOXK1 (BioGRID) [PMID 35831314]; G3BP1 (BioGRID) [PMID 26777405]; GAPDH (BioGRID) [PMID 35831314]; GARS1 (BioGRID) [PMID 35831314]; GBF1 (BioGRID) [PMID 31519766]; GPC1 (BioGRID) [PMID 27576135]; GSK3B (BioGRID) [PMID 30711629]; GSTM3 (BioGRID) [PMID 35831314]; HAPSTR1 (BioGRID) [PMID 35776542]; HNF4A (BIND) [PMID 14988562]; HNRNPC (BioGRID) [PMID 35831314]; HNRNPF (BioGRID) [PMID 35831314]; HNRNPH1 (BioGRID) [PMID 35831314]; HSP90AA1 (BioGRID) [PMID 22863883]; HSP90AB1 (BioGRID) [PMID 22863883]; HSP90B1 (BioGRID) [PMID 22863883]; HSPA1A (BioGRID) [PMID 35831314]; HSPA1B (BioGRID) [PMID 35831314]; HSPA5 (BioGRID) [PMID 35831314]; HSPA6 (BioGRID) [PMID 35831314]; HSPA7 (BioGRID) [PMID 35831314]; HSPA9 (BioGRID) [PMID 35831314]; HSPD1 (BioGRID) [PMID 35831314]; HSPH1 (HPRD) [PMID 8761950]; HTRA2 (BioGRID) [PMID 22939629].
CAP1 interacts with IARS1 (BioGRID) [PMID 35831314]; IL4I1 (BioGRID) [PMID 888800000487]; JUN (IntAct) [PMID 25609649]; KARS1 (BioGRID) [PMID 35831314]; KIF14 (BioGRID) [PMID 31586073]; KRAS (BioGRID) [PMID 27684187]; LARP1 (BioGRID) [PMID 35831314]; LARS1 (BioGRID) [PMID 35831314]; LIG4 (BioGRID) [PMID 22990118]; LOXL2 (BioGRID) [PMID 31409639]; LRRK2 (BioGRID) [PMID 31046837]; MAP2K2 (IntAct/BioGRID) [PMID 32707033]; MAPT (IntAct) [PMID 35063084]; MARCKS (BioGRID) [PMID 35831314]; MARS1 (BioGRID) [PMID 35831314]; MAT2A (BioGRID) [PMID 35831314]; MAT2B (BioGRID) [PMID 35831314]; MCM2 (BioGRID) [PMID 22863883, 25963833]; MCM3 (BioGRID) [PMID 22863883]; MCM4 (BioGRID) [PMID 22863883]; MCM5 (BioGRID) [PMID 22863883]; MCM6 (BioGRID) [PMID 22863883]; MYC (BioGRID) [PMID 29467282]; MYL12A (BioGRID) [PMID 22939629]; MYLK4 (IntAct/BioGRID) [PMID 32707033].
CAP1 interacts with MYOC (BioGRID/HPRD) [PMID 16289162]; NEK4 (IntAct/BioGRID) [PMID 25798074]; NEK7 (IntAct/BioGRID) [PMID 32707033]; NEK9 (BioGRID) [PMID 22863883]; NINL (BioGRID) [PMID 26485645]; NLRP12 (IntAct) [PMID 32226298]; NPLOC4 (BioGRID) [PMID 26344197]; NPRL2 (BioGRID) [PMID 27684187]; NTRK1 (BioGRID) [PMID 25921289]; NUCKS1 (BioGRID) [PMID 35831314]; NUDC (BioGRID) [PMID 35831314]; NUP35 (BioGRID) [PMID 32344865]; OGA (BioGRID) [PMID 22863883]; PABPC1 (BioGRID) [PMID 35831314]; PEPD (BioGRID) [PMID 35831314]; PFN1 (BioGRID) [PMID 34079125]; PLA2G4A (IntAct/DIP/BioGRID) [PMID 18330356]; PLEKHA4 (BioGRID) [PMID 31091453]; PLOD1 (BioGRID) [PMID 35831314]; PLOD2 (BioGRID) [PMID 35831314]; POTEI (IntAct/BioGRID) [PMID 28514442, 33961781]; PRDX3 (BioGRID) [PMID 35831314]; PRKAR1A (BioGRID) [PMID 35831314]; PRKCZ (IntAct/BioGRID) [PMID 32707033]; PRKN (BioGRID) [PMID 35256949, 35509820].
CAP1 interacts with PSMA4 (BioGRID) [PMID 35831314]; PSMD6 (BioGRID) [PMID 35831314]; PSME2 (BioGRID) [PMID 22939629]; PXN (BioGRID) [PMID 26344197]; PYGB (BioGRID) [PMID 35831314]; QARS1 (BioGRID) [PMID 35831314]; RAB1A (BioGRID) [PMID 35831314]; RAN (BioGRID) [PMID 35831314]; RARS1 (BioGRID) [PMID 35831314]; RBX1 (BioGRID) [PMID 35831314]; RELA (BioGRID) [PMID 35831314]; RNASEH2C (BioGRID) [PMID 26344197]; RPTOR (BioGRID) [PMID 25940091]; RRBP1 (BioGRID) [PMID 35831314]; RRM1 (BioGRID) [PMID 35831314]; SCPEP1 (BioGRID) [PMID 35831314]; SEPTIN9 (BioGRID) [PMID 35831314]; SERPINB8 (HPRD) [PMID 8761950]; SHTN1 (BioGRID) [PMID 22863883]; SIRT1 (BioGRID) [PMID 22863883]; SIRT7 (BioGRID) [PMID 22586326]; SNCA (BioGRID) [PMID 36634849]; SNW1 (BioGRID) [PMID 35831314]; SOX2 (BioGRID) [PMID 34732716]; SSB (BioGRID) [PMID 35831314].
CAP1 interacts with STIP1 (BioGRID) [PMID 33239621]; STYX (IntAct/BioGRID) [PMID 27432908, 28007894]; SYNCRIP (BioGRID) [PMID 35831314]; TPD52L1 (BioGRID) [PMID 35831314]; TPM3 (BioGRID) [PMID 22863883]; TPM4 (BioGRID) [PMID 22863883]; TRAF2 (BioGRID) [PMID 35831314]; TRAF3 (BioGRID) [PMID 34745083]; TRIM25 (BioGRID) [PMID 35831314]; TRIM67 (BioGRID) [PMID 36215168]; TTC38 (BioGRID) [PMID 26344197]; TUFM (BioGRID) [PMID 35831314]; TWF1 (IntAct/BioGRID) [PMID 32707033]; TWF2 (IntAct/BioGRID) [PMID 28514442, 33961781]; U2AF2 (BioGRID) [PMID 26641092]; UBE2M (BioGRID) [PMID 28581483]; UBE2O (BioGRID) [PMID 36273042]; UCHL5 (BioGRID) [PMID 21800051]; UFD1 (BioGRID) [PMID 26344197]; VAT1 (BioGRID) [PMID 35831314]; VCP (BioGRID) [PMID 35562734]; VDAC2 (BioGRID) [PMID 31536960]; VIRMA (BioGRID) [PMID 29507755]; WARS1 (BioGRID) [PMID 35831314]; WLS (IntAct) [PMID 28734904].
CAP1 interacts with ZDHHC5 (IntAct) [PMID 31402609]; ZNF598 (BioGRID) [PMID 28685749]; ZRANB1 (BioGRID) [PMID 35944360].
CAP1 is in a complex with ACTB (CORUM) [PMID 11950878]; CFL1 (CORUM) [PMID 11950878].